Organism: Mus musculus
Source: miEAA, miRTarBase mature

microRNAs (7):
- mmu-miR-7b-5p
- mmu-miR-324-3p
- mmu-miR-149-5p
- mmu-miR-301b-3p
- mmu-miR-181a-5p
- mmu-miR-425-5p
- mmu-miR-30e-5p

microRNA set: Antxr1
